# kinase binding

Organism: Gallus gallus
Source: Gene Ontology annotations
Aspect: molecular function
Further genes annotated only to more specific terms: 372
Evidence codes: IBA biological aspect of ancestor; IEA electronic annotation; ISA sequence alignment; ISS sequence or structural similarity

Binding to a kinase, any enzyme that catalyzes the transfer of a phosphate group.

Genes annotated directly (5):
- CHP1 (calcineurin like EF-hand protein 1): enables, ISS
- PARP6 (poly(ADP-ribose) polymerase family member 6): enables, IBA
- PARP8 (poly(ADP-ribose) polymerase family member 8): enables, IBA
- TOLLIP (toll interacting protein): enables, IEA; ISA PMID:12814703
- WDCPL (WD repeat and coiled coil containing like): enables, IBA

Genes annotated directly: enables, IEA (52):
BCAR3 CAB39 CDKN2B CEBPA CEBPB CHIA CNOT9 CRK CRY2 CTNNB1 DAB2IP DGKD DGKQ DLG1 DLG2 DLG3 EEF1A1 EGFR EIF4ENIF1 EMP2 FAS HSP90AB1 HTT ITGB1BP1 JAKMIP1
JAKMIP2 JAKMIP3 MYCN MYOM2 PARK2 PARK7 PDE8A PER3 PFKL PFKM PINK1 PIP5K1A PPP2R5A PTPN22 RAD23A RASGRP3 RB1 STRADA STUB1 STX1A TAX1BP1 TELO2 TNFAIP3 TRADD TTC28
TTI1 UBQLN1

Genes annotated directly: enables, IBA; IEA (6):
MYOM1, PARP16, WDCP, WWC1, WWC2, WWC3

Identifier: GO:0019900
Parent terms: is a enzyme binding
Child terms with annotated genes: protein kinase binding (387); phosphatidylinositol 3-kinase catalytic subunit binding (2)
